Organism: Rattus norvegicus
Source: Alliance of Genome Resources disease annotations
Evidence codes: IEA electronic annotation

Associated genes (1):
- Cln5 (CLN5 lysosomal BMP synthase): implicated via orthology, IEA based on CLN5 (Hsa), Cln5 (Mmu)

Disease: neuronal ceroid lipofuscinosis 5
A neuronal ceroid lipofuscinosis that is characterized by lipopigment patterns with mixed combinations of 'granular,' 'curvilinear,' and 'fingerprint' profiles, progressive dementia, seizures, and progressive visual failure and has material basis in homozygous or compound heterozygous mutation in the CLN5 gene on chromosome 13q22.
Identifier: DOID:0110728
Synonyms: CLN5; CLN5-RELATED DISORDER; neuronal ceroid lipofuscinosis 5, variable age at onset; neuronal ceroid lipofuscinosis 5 variable age of onset
Parent terms: is a autosomal recessive disease; is a neuronal ceroid lipofuscinosis
